Organism: Homo sapiens
Source: Rat Genome Database disease ontology annotations
Evidence codes: IAGP association of genotype and phenotype

Genes annotated directly (1):
- PHACTR1 (phosphatase and actin regulator 1): susceptibility, IAGP PMID:27792790; IAGP PMID:32475314

Further genes annotated to more specific terms (1):
COL5A1

Disease: Fibromuscular Dysplasia
An idiopathic, segmental, nonatheromatous disease of the musculature of arterial walls, leading to STENOSIS of small and medium-sized arteries. There is true proliferation of SMOOTH MUSCLE CELLS and fibrous tissue. Fibromuscular dysplasia lesions are smooth stenosis and occur most often in the renal and carotid arteries. They may also occur in other peripheral arteries of the extremity.
Identifier: DOID:9003785
Synonyms: arterial fibromuscular dysplasia; fibromuscular dysplasia of arteries; fibromuscular dysplasias
Parent terms: is a Arterial Occlusive Diseases
Child terms with annotated genes: Multifocal Fibromuscular Dysplasia (1)
